# vesicle fusion with Golgi apparatus (GO:0048280)

Organism: Drosophila melanogaster
Source: FlyEnrichr library GO Biological Process GeneRIF Predicted zscore
Set type: genes predicted for the term from their co-expression with genes already linked to it

Genes (18):
Arf1 ball brn CkIIalpha cpa CycD Dd dnk e(r) Gga krimp Papst2 Pgam5 pll Rab35 sax tsr tum
